L-phosphoserine phosphatase activity
Escherichia coli K-12, Gene Ontology annotations

Catalysis of the reaction: O-phospho-L-serine + H2O = L-serine + phosphate, on a free amino acid.

Identifier: GO:0036424
Parent terms: is a phosphatase activity
Aspect: molecular function
Evidence codes: IBA biological aspect of ancestor; IDA direct assay; IEA electronic annotation

Genes annotated directly (2):
- aphA (acid phosphatase/phosphotransferase): enables, IDA PMID:9011040
- serB (phosphoserine phosphatase): enables, IDA PMID:14086727; IEA; IBA
